Disease: Parkinson's disease 4
Species: Rattus norvegicus
Database: Alliance of Genome Resources disease annotations
Description: A late onset Parkinson disease that has material basis in heterozygous triplication of the SNCA gene, which encodes alpha-synuclein, on chromosome 4q22.
Identifier: DOID:0060895
Synonyms: autosomal dominant Lewy body Parkinson's disease 4; autosomal dominant Lewy body Parkinson disease 4; autosomal dominant Parkinson's disease 4; autosomal dominant Parkinson disease 4; PARK4
Parent terms: is a autosomal dominant disease; is a late onset Parkinson's disease; is a Lewy body dementia
Evidence codes: IEA electronic annotation

Associated genes (1):
- Snca (synuclein alpha): implicated via orthology, IEA based on SNCA (Hsa), Snca (Mmu)
